Gene list: Central Memory CD8+ T Cell Spleen Human
Species: Homo sapiens
Database: Enrichr library CellMarker 2024
Set type: marker genes of a cell type
Resource: http://bio-bigdata.hrbmu.edu.cn/CellMarker/

Genes (9):
- TSHZ2 (teashirt zinc finger homeobox 2)
- RCAN3 (regulator of calcineurin 3)
- SELL (selectin L)
- TCF7 (transcription factor 7)
- TIRAP (TIR domain containing adaptor protein)
- LEF1 (lymphoid enhancer binding factor 1)
- SOCS3 (suppressor of cytokine signaling 3)
- NOSIP (nitric oxide synthase interacting protein)
- MYC (MYC proto-oncogene, bHLH transcription factor)
